Gene list: cytoplasmic processing body variant WBPhenotype:0001794
Species: Caenorhabditis elegans
Database: WormEnrichr library RNAi Phenotypes WormBase 2018
Set type: genes associated with a phenotype

Genes (278):
lpr-3, cin-4, tsr-1, rpl-23A.1, pdcd-2, rpl-37.2, eif-3.F, zfh-2, cgh-1, gsox-1, rps-28, vps-4, dnj-22, rpl-17, rpl-11.1, B0511.6, hda-1, bop-1, C23G10.2, vha-8, C42C1.3, nol-53, rpl-9, pafo-1, nhr-61,
nst-1, rpc-2, ctps-1, erm-1, haps-1, ufd-1, K12H4.3, kin-2, top-2, cdc-25.1, ran-4, dhcr-7, C27A2.12, Y73B3A.18, smo-1, rae-1, ppm-1.G, byn-1, ZK686.1, snrp-3, eef-2, K01A6.4, vha-19, icd-2, let-858,
his-48, repo-1, pro-3, apm-1, fbf-1, spt-5, xpo-1, ima-3, let-711, T22H9.1, pigb-1, exos-7, spcs-1, act-4, trd-1, rha-2, mrps-18B, rps-29, F42C5.9, uba-2, rpl-22, T02H6.11, F42A8.1, gars-1, noah-2,
gldi-7, kars-1, cdc-48.1, ctf-4, F26E4.4, exos-3, mrpl-10, pbs-2, aars-2, ncbp-1, smn-1, F30A10.9, F10E9.5, ntl-2.1, his-18, Y92H12BL.1, his-4, rps-15A, pfd-6, his-54, pept-3, ifb-1, rps-21, rps-17, rps-12,
rplp-0, mex-6, F13H8.2, his-20, lsm-1, npp-4, pro-2, eif-6, ubc-7, rps-2, let-611, C53H9.2, rbm-34, cdk-12, agef-1, elt-2, F40F8.1, vps-13D, idha-1, nol-16, C48B6.2, patr-1, F10E9.4, eif-3.B, cyc-1,
tag-335, rpl-8, cdc-48.2, lpd-6, tars-1, rpac-40, sly-1, tag-151, his-66, Y44F5A.1, npp-7, ZK1127.5, act-5, rps-19, dbr-1, fat-7, R151.8, apb-1, nifk-1, hpo-39, npp-6, ruvb-1, D1007.4, sknr-1, Y75B8A.7,
fat-6, atp-3, mdt-15, M04F3.2, vha-2, pqn-41, nssp-4, rpl-5, rpl-18, cct-1, nxt-1, F57B10.8, sqst-5, T25G3.3, rpl-34, lin-35, hsp-1, act-2, sas-4, H06I04.3, garr-1, lsm-3, imb-3, his-22, vha-1,
rpl-13, xrn-2, ZK686.3, cyn-12, ain-1, let-526, eif-1, rnp-4, pas-6, fbf-2, popl-1, let-716, copd-1, smgl-2, rps-24, acdh-4, his-62, vha-17, rpl-23, ifa-3, mex-5, C25A1.16, cars-1, rpb-6, tln-1,
rps-5, lin-61, sys-1, nsf-1, let-92, npl-4.2, rpac-19, npp-10, ZK1127.4, xrn-1, F49C12.12, rrp-8, Y77E11A.7, his-17, ccdc-55, C36B1.11, T07A9.14, adsl-1, glp-4, his-15, rrsr-1, F31D4.2, mdt-9, eat-6, sas-5,
ceh-6, act-3, rpl-36A, rpl-11.2, vps-36, glit-1, pod-2, syx-5, mua-6, stn-1, his-44, gut-2, F58B3.6, rplp-2.1, ubc-9, snap-1, R53.4, sars-2, Y49F6B.2, B0280.9, Y45F10D.7, sco-1, fib-1, vep-1, C05C8.7,
Y61A9LA.10, npp-2, npl-4.1, alg-1, F27C1.3, act-1, egl-45, rpl-7A, set-25, rpoa-12, his-11, ccr-4, utp-14, eif-1.A, rpl-39, rpl-37.1, hel-1, fath-1, rps-11, nbs-1, nola-3, hmgs-1, ncbp-2, E02H1.1, gop-2,
emb-9, vha-9, B0250.7
